# TFB2M

Organism: Homo sapiens
Source: Harmonizome dataset Pathway Commons Protein-Protein Interactions
Set type: interacting protein
Association: protein-protein associations from low-throughput or high-throughput protein-protein interaction data
Measurement: association by data aggregation

transcription factor B2, mitochondrial.  (NCBI Entrez Gene Database, 64216)

Genes (694):
CCAR1, NUSAP1, IK, HADHB, CTCF, TP53, HNRNPL, TRIM56, CPSF2, RPS28, DARS1, NSUN4, UFL1, SOX15, GTF3C4, API5, EIF4E, NME1, RPL4, MAP4K4, MRPL12, MARCKS, SGPL1, PNP, DHX38,
DKC1, HSPA8, MGME1, ALYREF, EIF4A1, RBM10, RPS26, POLR1A, RPL5, RPS27, POLR3A, RXRB, POLR2A, LDHB, MRPL18, HARS1, EIF3M, TUFM, SUPT5H, NCAPD3, NOC2L, MICU1, EIF4G1, DHRS2, KPNB1,
RPL26L1, PPP1R10, UTP3, POP1, GTPBP10, MRPS28, SUB1, TSLIG3B, DHX9, DDX46, HMGB2, MTFMT, SRSF5, TSLIG3A, XRCC6, APEX1, GEMIN5, RPL8, SMARCC1, CPSF6, HNRNPA3, NXF1, TRMT112, PLEC, LAMA5,
RPN1, DDX17, GTF3C2, ARRB1, BUD23, FASTKD2, DDX6, MOGS, PRMT1, RPS8, SLTM, RBM27, MRPS12, SRP14, MRPS11, RTCB, SF3B1, MAP4, NOC3L, SNRPC, MTREX, HNF4A, LSM7, TIAL1, EIF3I,
PARP1, EIF3L, FUBP1, EXOSC4, ZC3H4, CCT7, RBBP4, EIF3H, PRPF4, LSM6, HEXIM1, UBAP2L, POLR1G, GRWD1, MRPS5, HSD17B4, HNRNPAB, NOC4L, DPY30, RTCA, HNRNPF, TRMT6, RPL10, ATP5PD, SPATS2L,
RPP30, PPIL4, HNRNPLL, DDX23, EXOSC5, PTRH2, ZFR, CCT2, MPHOSPH10, CTNND1, MICU2, XRCC5, ANXA2, DDX21, SYNCRIP, POLD3, SNRPB2, THBS1, PLK1, SUPV3L1, GPKOW, RBM42, PABPN1, SCAF4, POLR2H,
SF3B4, AKAP1, RPL35, NELFA, CPSF7, SERBP1, LSM14B, POLR2E, SNU13, EEF1G, CHLSN, SREK1, POLR1C, PRPF6, POLD1, NUDT21, RARS1, HADHA, ME2, HDLBP, EIF3K, CSDE1, SRSF6, EEF1B2, ATAD3A,
EPRS1, EIF4B, IMPDH2, ATIC, XRN2, RTRAF, PLRG1, LARP1, RPS14, DDX55, CSNK2B, ASF1A, LAD1, RFC2, CUL3, EIF3A, PNPLA6, RBM3, RCC1, ACOT9, S100A10, TARDBP, NRF1, MRPS34, DDRGK1,
QARS, TRMT2A, PHB1, IGF2BP3, CSTF2, BCAS2, MRPL45, NELFB, CDC5L, EIF5B, DAZAP1, SEPTIN2, MRPS16, H1-3, CDK2AP1, GRSF1, RPS3, EPB41L1, DDX39B, C1QBP, SF3B5, POLR3C, GTF3C1, TJP2, PRP4K,
HPSE, SND1, TJP1, SSBP1, POLDIP3, MTDH, MRPL44, IFI16, MRPS15, ABT1, NMT1, TRIM29, MRPS2, RPL23, USP39, PPP1CA, EIF2AK2, LYAR, MAGT1, RPSA, ERI1, YTHDF3, RBMX, TCP1, HNRNPA1,
COL17A1, SRSF11, TFPI, SRPRA, MARK2, RPUSD2, LRRC47, LUC7L, YBX3, AP2A1, MCM3, RPL6, FAM120A, PRRC2C, RRP12, RPL17, TRIM25, ACLY, CPT1A, RANBP2, THRAP3, DDX1, MRPL15, CPSF1, PRPF31,
PRKDC, UHRF1, RFC1, ATP5F1C, TECR, TUBA1C, ESYT1, NELFE, MRPS17, RPP38, BUD31, HNRNPUL2, RPL3, MRPL21, SF3B2, EIF4H, RPS2, TSLIG2, LDHA, EFTUD2, YARS2, KHDRBS1, STRAP, RPS15, MRM1,
TRIM28, LIN28B, HSDL2, RPL15, PTBP1, MRPL40, RPS9, DNAH1, SRSF3, EMG1, G3BP1, EIF2S1, EXOSC6, PRPF19, SNRPA, PECR, RPL32, DDX5, RPL36, POP5, DDOST, MRPS35, SF3A1, YBX1, SLIRP,
H1-2, MRPS22, RPS13, DDX42, H3-3A, TSR1, MRPL4, FIP1L1, CELF1, RPL7A, DARS2, PTCD3, DRG1, USP10, GVINP1, RPS25, HSPA9, KHSRP, FAR1, C19orf53, GPATCH4, METTL1, AGBL1, RRS1, PHF5A,
NAT10, AHNAK, RPL7, PRPF8, LSG1, SRSF9, MRPS14, ERH, CCDC88C, MRPS23, CAVIN1, DDX27, TRMT61A, NOP14, LRPPRC, SLC3A2, U2SURP, RPS12, SART1, RPLP2, SF3B3, PLCD3, RPS3A, TMEM109, SLC1A3,
CMAS, MRPS27, DDX47, RPLP1, RPL31, DDX50, EWSR1, HSPD1, PUM3, RPL21, HNRNPR, CRYBG1, ESF1, P4HB, HMGB3, SMU1, EHHADH, MATR3, RPL27A, ILF3, PES1, CCT8, MRPL9, LUC7L3, AIFM1,
SLC27A2, EEF1D, H4C6, CCT6A, HNRNPM, SNRNP70, VARS2, SSR4, HNRNPK, RPL22, POP4, ASCC3, UBA52, RPS17, IQGAP1, SDAD1, MRPS26, G3BP2, KCTD12, RPS6, POLR2B, MRPL48, COLGALT1, PRPF3, ELAVL1,
ILF2, MCM5, RPL18, NELFCD, LSM2, ADD3, CNP, UBC, GUF1, STAU1, MRPL22, MYBBP1A, BCLAF1, H1-0, MTHFD1, RBM17, RPS11, TOX4, EEF1E1, H1-10, EIF3C, NME2, FBXO6, MPG, HNRNPDL,
EIF3G, CAPRIN1, POLR2I, TARS2, FGFBP1, U2AF2, SF3A2, USP7, GTF2I, CNBP, FARP1, SFPQ, CCT4, TRAP1, MRPS7, LRRC59, CKAP5, LARP4, MED1, ERAL1, FUS, GNL3, RBM26, SRSF7, H1-1,
SNRPE, FXR1, RECQL, ATP5F1D, MRPS10, RAMAC, NARS2, KARS1, NARS1, IMP3, POLRMT, MRPS25, ESRP2, HARS2, GTPBP1, IARS1, SYNE1, DDX56, RPL23A, CHD3, HMGB1, LIN7C, RBM12, PGD, TUBB,
PUS7, UTP23, DIS3, DNAJC13, NPM1, ASPH, U2AF1, HEXIM2, ATP5F1A, TMEM214, HNRNPD, SRP9, NUCLEOLIN, CSTF3, MRPS18B, NOP53, MRPL41, NAA38, IGF2BP1, SNRPD1, CKAP4, DDX54, PKP3, CCT5, FEN1,
EIF2S3, TOP1, MORF4L2, LSM1, TUBA4A, HTATSF1, TSFM, NOA1, PYCR3, DBR1, METTL16, TAF15, RPL27, LSM3, PEG10, EML4, DDX3X, CAVIN3, H1-4, PABPC1, SEPTIN9, BMS1, RSL1D1, NSUN2, CHCHD1,
MRPS31, PUS1, ZCCHC3, PRKCI, FHOD1, HSPA1B, DDX18, CCDC59, CLPX, DHX15, RNMT, RPS29, RARS2, HNRNPU, PCBP1, CCT3, NAP1L1, SLC25A3, DDX28, PHB2, ZC3H15, PHLDA3, MARS1, NIPSNAP1, GRB7,
NOLC1, GTF3C5, AIMP1, MRPL19, CCDC124, NOM1, DUS3L, MRPS18C, UTP14A, RPL36A, TIA1, CCDC86, EIF2S2, ATP5PB, MRPL46, RUVBL1, LARS1, RBM14, STRBP, CENPV, PBXIP1, HNRNPA2B1, PEG3, HKDC1, RPS18,
DHX16, RPS10, RPS4X, MRPS30, IGF2BP2, POLR2C, HP1BP3, PCBP2, ZNF326, GNL2, CDC42, TSLIG3C, EIF3D, RPS15A, RBM15, RPL24, FMR1, THUMPD1, RBM19, NOP16, HNRNPH2, DNAJC9, HNRNPA0, SSB, PNO1,
RPL26, SMURF2, RPS7, ZC3HAV1, POLR3D, RBM39, HACD3, SNRNP200, RPS24, AUH, ZFP91, AKAP8, ZC3H11A, HS2ST1, RPL19, SRRT, AIMP2, EIF3B, RPS4Y1, SHMT2, ZNF787, SNRPD3, NOP9, ABCF1, CWF19L1,
SRSF2, HNRNPH1, SAFB2, NONO, PIP4K2A, SNRPA1, SRSF1, LSM14A, MRPL38, HNRNPH3, GTF2E1, GTF2B, NOP56, EIF3F, SRSF4, MRPL11, PUF60, LUC7L2, PSPC1, MSH2, HNRNPC, FN1, CLPB, FBL, TFAM,
FUBP3, CIRBP, BYSL, KPNA2, PLOD1, EIF3E, MRPS9, TSN, SRPRB, RPS23, SNRPD2, ATP5PO, H1-5, SF3A3, DHCR24, DAP3, ESYT2, RPL38, LONP1

Link: http://www.ncbi.nlm.nih.gov/gene/64216
